Organism: Homo sapiens
Source: miEAA, NPInter precursor

microRNAs (3):
hsa-mir-26a-1, hsa-mir-29c, hsa-mir-320a

microRNA set: HSPA8
